cellular response to UV-A
Arabidopsis thaliana, Gene Ontology annotations

Any process that results in a change in state or activity of a cell (in terms of movement, secretion, enzyme production, gene expression, etc.) as a result of a UV-A radiation stimulus. UV-A radiation (UV-A light) spans the wavelengths 315 to 400 nm.

Identifier: GO:0071492
Synonyms: cellular response to UV-A light stimulus; cellular response to UV-A radiation stimulus; cellular response to UVA light stimulus; cellular response to UVA radiation stimulus
Parent terms: is a cellular response to UV; is a response to UV-A
Aspect: biological process
Evidence codes: IEP expression pattern

Genes annotated directly (4):
- ELIP1 (Chlorophyll A-B binding family protein): involved in, IEP PMID:10725357
- ELIP2 (Chlorophyll A-B binding family protein): involved in, IEP PMID:10725357
- SEP1: involved in, IEP PMID:10725357
- SEP2: involved in, IEP PMID:10725357
